Curated Gene Ontology annotations of one organism
Evidence codes: ISS sequence or structural similarity

mitochondrial inner membrane (cellular component, GO:0005743)
- MT-CYB (Cytochrome b): located in, ISS

Organism: Spermophilus musicus
